# ELF3 (E74 like ETS transcription factor 3)

Organism: Homo sapiens
Source: ChEA3 tissue library, cervix
Content: genes co-expressed with the factor in samples of this tissue

Co-expressed genes (300):
C11orf86, UBASH3A, PTPRH, IGFBP3, GPRC5A, ANGPTL4, CYSRT1, RHOF, TRIM29, KRT16P1, CYP1A1, FAHD2P1, TMPRSS3, RP11-799D4.1, TNFRSF1A, ENO2, SLC6A7, AKAP12, TRIM31, ZNF395, RP11-298A10.2, CCN5, ITGA5, PTPRR, PTGES,
SBK3, FZD10, PIM1, LOXL2, CA9, C1orf226, SNX33, SEMA4B, IZUMO4, MEGF6, PGK1, PPFIA4, FA2H, GRB7, EGLN3, NRG4, SMOX, BMS1P11, APEX2, PSCA, PRSS36, EPS8L3, ADM, S1PR4, ABTB1,
MB, ALOX15B, RNF224, DHRS7C, SYDE1, ABCG1, PTK6, PRSS41, KDM3A, CREB3L3, KIAA0319, RP11-411G2.1, HLA-U, CLIC5, RP11-565P22.6, CYP2S1, HK2, SRMS, SLC2A1, STXBP2, RHOT1P1, UPF1, RHPN2, LUZP6, NDRG1,
AC090505.5, SLC34A3, CACNA1I, SLC6A8, FOXF2, TMEM164, ETNPPL, CACNG6, ARRDC2, GRB10, TMEM221, TSPAN8, ALDOA, RNF208, VSIR, RP13-254B10.1, SCNN1D, SERPINF2, GRK5, PPP1R3G, TNFAIP2, ZNF672, MYO15B, FOXC1, WFIKKN1,
KPNA7, EPB41L1, PRSS33, GKN1, SLC8B1, CCDC120, CCDC187, PLIN2, AGPAT2, NXPE2, RP11-415I12.2, DEPDC7, SLC6A10P, CREG2, PRR15, RP4-669L17.8, PITPNM3, RPS28P7, NTS, RPL22P19, CFB, OSBP2, AC018641.7, ARFGEF3, HCG4B,
FAM107B, GAGE12B, FOLR1, CNNM4, MT4, JUP, UNC93B1, ESYT2, CDCA7L, ATG13, QSOX1, PFKFB4, IRGC, RP11-510N19.2, RHAG, BMP6, PFKP, SLC27A3, REN, PLIN3, GARIN5A, PPP6R1, MKNK2, ARAF, BTBD2,
TBC1D3C, NOXA1, ADSS1, ALDOC, DDIT4, IGLJCOR18, SLC13A2, AQP3, TSC22D4, MUC13, EVPLL, GNMT, TRAFD1, COL4A6, PNCK, PAQR5, PLEKHA6, NLRX1, NIBAN2, CIMAP2, PDIA3P2, SOX13, ANKRD30A, GAPDH, IL33R,
GAGE12F, GAGE12G, ODAM, NOL3, BNIP3, TFE3, AL109927.1, TRIM15, SEPTIN2P1, MXI1, NDST4, RP11-460E7.8, FOXN1, BAG6, CH17-248H7.2, RP11-242D8.3, RP11-545J16.1, PSMD4P1, RP11-274B21.4, HLA-K, EFHD2, MYO1G, CYMP, TSC22D2, CARD6,
PPP1R3C, SCAMP2, TBC1D3L, CD55, TSPAN15, SLC35G3, LTK, RP11-373E16.1, PKM, RP11-229P13.27, RP11-360O19.1, MMP23B, NBPF4, MPZL2, FTH1P15, SNX8, MED12, MUC1, CALHM3, OPTC, POF1B, APOC3, LINC01556, ALX1, ACE2,
RAVER1, AGR2, RPL13AP20, PIM2, PPP2R5B, RALGDS, CEACAMP11, CCDC110, C8orf58, LDHA, AL135787.1, HPS3, AC005943.2, TRIM10, SLAMF6P1, SERPINB6, HSFX1, CPNE9, LFNG, MED14, PDE2A, IGFBP6, RCOR2, RP11-989E6.13, RP11-348A7.1,
SHROOM3, MED25, CDA, PLB1, SPINDOC, GLP2R, EFNA1, ERI1, KLK1, RP11-166N6.1, RELA, UROC1, DLG3, TFR2, RP11-66N11.6, SLC16A8, RBCK1, IMP3, SEZ6L2, GYS1, CALB1, HPCAL1, PRKAR1B, PGLS, LMTK1,
C13orf42, CMAHP, RP11-277P12.6, SVIL, IER3, AC000095.9, PRDX3P3, NUS1P1, TNFRSF11A, RP11-515E23.1, MUC2, WIZ, IGKV1OR2-118, HGD, EFL1, NUDT18, AC007326.9, CIDEB, CDH5, CDC42EP4, LPIN2, HHLA1, AC234582.1, PATL1, CYP26B1
